Organism: Homo sapiens
Source: Enrichr library ChEA 2022
Set type: target genes near binding peaks of a transcription factor in ChIP experiments
Resource: https://maayanlab.cloud/chea3/

Genes (1574):
A1BG, A2ML1, AAMP, ABCA3, ABCB8, ABCC5, ABHD4, ABHD8, ACADS, ACAP2, ACOX2, ACOX3, ACSS3, ACTG2, ACTN3, ACVRL1, ACY1, ADAM21, ADAM22, ADAMTS13, ADCK2, ADD1, ADD2, ADORA1, ADRA2B,
ADRB1, ADRB2, ADSL, AFG2A, AGBL1, AGMAT, AGRP, AGXT, AKAP10, AKAP6, AKAP7, AKAP9, AKR1D1, AKTIP, ALDH16A1, ALDH2, ALDH9A1, ALPL, ALS2, AMFR, AMPD1, AMT, ANAPC7, ANK1, ANKFN1,
ANKFY1, ANKH, ANKIB1, ANKRD13D, ANKRD22, ANKRD34B, ANKRD40, ANKRD53, ANKRD55, ANKRD9, ANXA13, ANXA3, ANXA6, AOAH, AOC2, AOX1, AP1G1, AP1S1, AP3S1, AP4M1, APBA1, APBA2, APBB2, APC, APCS,
APEX1, APOA1, APPBP2, AQP12B, AQP3, AQP4, ARC, ARCN1, ARG2, ARHGAP4, ARHGEF37, ARL17A, ARL9, ARMC8, ARMS2, ARRDC4, ARSD, ARSG, ASB10, ASB8, ASCL4, ASIP, ASNS, ASRGL1, ASTE1,
ASTL, ASXL1, ATF6, ATG7, ATP1A1, ATP6V0A2, ATP6V1F, ATP8B2, ATXN2, ATXN7L2, AVPR1B, B4GALT1, B4GALT5, BAHD1, BAIAP2L1, BAK1, BARD1, BCAR3, BCAT2, BCL2, BCL2L1, BECN1, BEX2, BHLHA15, BICD2,
BLOC1S2, BMS1, BPY2C, BRAF, BRPF1, BRSK1, BSDC1, BSG, BSND, BST1, BSX, BTG4, C1D, C2CD4A, C2CD4B, C3, C8G, CACNG4, CACNG6, CACNG7, CADM4, CAMLG, CAMP, CAPRIN1, CARD14,
CARD6, CASK, CASKIN1, CBFA2T2, CBLL1, CBX2, CCDC124, CCDC141, CCDC149, CCDC70, CCDC8, CCDC81, CCIN, CCL15, CCL22, CCNF, CCPG1, CCR2, CCS, CD19, CD248, CD2BP2, CD300C, CD34, CD37,
CD53, CD6, CD8A, CD8B, CDC42EP4, CDCA5, CDH23, CDH24, CDHR3, CDHR4, CDK12, CDK5RAP3, CDKL1, CDKL4, CDKN2B, CDKN2D, CDR2L, CDYL2, CEACAM18, CEBPB, CELA1, CELF5, CELF6, CELSR3, CEMP1,
CEND1, CERCAM, CFD, CFH, CGB7, CHAC2, CHAD, CHCHD10, CHID1, CHRNB2, CHST12, CHST4, CIB3, CIDEC, CIMAP1D, CIT, CITED2, CKB, CLDN15, CLDN19, CLDN20, CLDN23, CLDN7, CLDN9, CLDND2,
CLEC17A, CLK2, CLPS, CLSTN2, CMTM4, CNIH3, CNTN1, COG1, COG7, COL14A1, COLQ, COPS7A, COQ5, COX18, COX6B1, COX6B2, CPA5, CPEB1, CPLX2, CPN2, CPNE8, CPT1A, CRAT, CREBZF, CRELD1,
CRHR2, CROCC, CRP, CRTAM, CRTAP, CRTC2, CRYM, CS, CSE1L, CSF2RB, CSNK1E, CSNK1G2, CSRP2, CSTB, CT47A2, CTHRC1, CTLA4, CTNNA3, CTPS2, CTU1, CUEDC2, CUL4B, CWF19L1, CYBA, CYP24A1,
CYP2B6, CYSLTR1, CYTIP, DACT2, DAGLA, DAZ3, DBR1, DCAF10, DCAF4, DCAF4L2, DCC, DCLK2, DCX, DDX19B, DDX27, DDX4, DDX46, DDX52, DECR2, DEFB123, DENND2D, DERL1, DES, DFFB, DGKE,
DHDDS, DHTKD1, DIABLO, DISP2, DKK1, DLL1, DLX2, DMRTA2, DMXL1, DNAAF19, DNAJA2, DNAJB2, DNAJC19, DNAJC8, DNASE1L2, DNER, DNPEP, DOCK4, DPEP3, DPH3, DPM3, DPRX, DRD4, DRG2, DSPP,
DSTYK, DTWD2, DUSP22, DUX4, DYNC1I2, DYRK4, E4F1, EBF3, ECE2, ECH1, ECHDC1, ECSCR, EDARADD, EDC4, EDDM3A, EDEM2, EEF1G, EFEMP1, EFEMP2, EFNB3, EHF, EID1, EIF1, EIF6, ELOVL3,
EMCN, EMID1, EMP2, EN2, ENC1, ENG, ENOX2, EPB41L2, EPHA10, EPHB4, EPPK1, ERCC3, ERCC4, ERCC5, EREG, ERGIC3, ETF1, EVL, EXOC6, EXOC7, EXOSC10, EXPH5, EYA2, F10, F12,
F2RL1, FA2H, FAHD1, FAHD2B, FAM120B, FAM161A, FAM163B, FAM169A, FAM177A1, FAM180B, FAM193B, FAM90A19, FANK1, FASTKD5, FBLL1, FBXL2, FBXO21, FBXO25, FCER1A, FCGR3A, FER, FETUB, FGF22, FHL1, FHL2,
FICD, FKBP1A, FLAD1, FLG, FLOT2, FLRT1, FLT3, FMN2, FMO3, FNDC4, FOSB, FOXA3, FOXE3, FOXF1, FOXF2, FOXH1, FRAT1, FRMD8, FSD2, FSTL1, FSTL3, FTH1, FUNDC1, FUNDC2, FUS,
FUT1, FXYD2, FYN, FYTTD1, FZD4, FZD8, GABPB1, GAD2, GADD45B, GADL1, GALM, GALNTL6, GAN, GATA5, GATAD1, GATAD2A, GBA3, GBF1, GCC1, GCHFR, GCKR, GCNT7, GDF15, GDF3, GDPD1,
GFI1, GGPS1, GIMAP1, GIMAP5, GJA1, GJB4, GJC1, GJD3, GLTP, GNA12, GNAT3, GNB1, GNB2, GNE, GNG12, GNG7, GNL1, GNS, GOLGA6B, GOLGA6L10, GOLGA6L6, GOLGA6L9, GOLGA8A, GOSR2, GP1BA,
GP2, GPA33, GPATCH3, GPBAR1, GPD1L, GPR148, GPR22, GPR61, GPR62, GPRC5B, GPRIN1, GPS2, GPX1, GPX2, GPX6, GREB1, GRIN3B, GRK4, GRM6, GSDMB, GSN, GSR, GSTM3, GSTM4, GSTO2,
GTF2I, GTF2IRD1, GTPBP8, GTSF1, GUSB, GYPE, H6PD, HAAO, HAUS3, HBA2, HBQ1, HCN2, HCN3, HCN4, HCRTR1, HDAC8, HDHD3, HEBP2, HEPH, HES5, HES6, HGFAC, HHLA2, HIF1AN, HIF3A,
HIP1, HMG20B, HMGN1, HMSD, HNRNPAB, HOMER2, HOMEZ, HOXB13, HOXB7, HOXC13, HPGDS, HPSE, HRAS, HRH3, HRNR, HS6ST3, HSD11B2, HSD17B14, HSF2, HSH2D, HTRA4, HYAL3, HYLS1, HYOU1, IDUA,
IFI27, IFITM3, IFNA6, IFRD2, IFT172, IFT70B, IFT88, IGF1, IGF2, IGF2BP3, IGFALS, IL12RB1, IL15, IL17RA, IL1RAP, IL22RA1, IL6R, IMPDH2, INCA1, INO80E, INPP4A, INSC, IPO9, IQCB1, IQCF2,
IRS2, ISCU, ISLR2, ITGB5, ITIH2, ITPK1, ITPR1, ITPR3, ITPRIP, JMY, JUN, KANK3, KATNAL2, KCNAB2, KCNC1, KCNC4, KCND1, KCNG1, KCNJ15, KCNK10, KCNK6, KCNMB3, KCTD1, KCTD10, KCTD13,
KCTD6, KDM4B, KHDC1L, KHK, KIAA0408, KIAA1549, KIAA1586, KIF13A, KIF16B, KIF17, KIF21A, KIF23, KIF2B, KIF3B, KIF7, KIR2DL1, KIRREL2, KLB, KLF1, KLF10, KLF2, KLF4, KLHL11, KLHL22, KLHL24,
KLHL32, KLHL38, KLHL5, KLK11, KPNA7, KPTN, KRCC1, KREMEN1, KREMEN2, KRT13, KRT20, KRT222, KRT35, KRT37, KRT7, KRT71, KRT74, KRT80, KRT82, KRTAP10-9, KRTAP12-1, KRTAP19-7, KRTAP9-2, KRTAP9-4, KRTDAP,
L1TD1, L3MBTL3, LAMB3, LAYN, LBH, LBX1, LCE1E, LCE2A, LCE3B, LCE3E, LCN2, LDLRAD3, LECT2, LENG1, LEO1, LFNG, LGALS13, LGALS3BP, LHFPL4, LHFPL5, LHX8, LIG1, LILRA3, LILRB3, LILRB5,
LIMK1, LIMS1, LIPA, LIPE, LIPI, LMLN, LMOD1, LOC93622, LRCH4, LRFN4, LRIT3, LRP8, LRRC26, LRRC43, LRRC56, LRRC69, LRRC8E, LRRFIP2, LRRTM2, LUZP1, LYPLA1, LZIC, LZTR1, MAB21L1, MAD2L2,
MADD, MAFA, MAFB, MAGEA3, MAGEB6, MAGEH1, MAGI3, MAN1A2, MANF, MAP1LC3C, MAP2K2, MAP3K11, MAP3K6, MAP3K9, MAP6D1, MAP7, MAPK1, MAPK13, MAPK8IP3, MARK4, MAVS, MBTPS1, MC3R, MCM2, MCM7,
MCOLN1, MCRS1, MDK, MDM2, MDN1, MED18, MEIS1, MEIS3, MEMO1, METTL9, MGAT3, MIB2, MICAL2, MICALL2, MIF, MKKS, MKNK1, MLH3, MLST8, MLXIP, MLYCD, MMP12, MNS1, MOGS, MON2,
MPDZ, MPEG1, MPHOSPH9, MPPE1, MPV17L2, MRAS, MRPL10, MRPL11, MRPL17, MRPL42, MRPL45, MRPS12, MRPS2, MRPS23, MRPS25, MRPS26, MRPS5, MRPS9, MS4A14, MS4A15, MSI1, MSI2, MSL2, MTDH, MTIF3,
MTMR11, MTMR12, MTRR, MTUS2, MTX3, MUC12, MUC7, MUCL1, MYADM, MYC, MYL5, MYO15B, MYO19, MYO3B, MYO9A, MYOM2, NACC2, NAGPA, NAIF1, NAP1L5, NAPG, NAPSA, NASP, NAT9, NBAS,
NBEAL1, NBPF10, NCAN, NCAPG2, NCCRP1, NCOA6, NCR3, NDRG3, NDUFA2, NDUFA9, NDUFB11, NDUFB8, NECAB2, NEIL2, NEK3, NEUROD4, NEUROG2, NEUROG3, NFATC3, NFIX, NHERF1, NHLH1, NHP2, NINJ2, NKAIN1,
NKX2-4, NKX6-2, NLRP7, NMB, NME4, NOL9, NOP2, NOP58, NOS1, NOTCH3, NOXO1, NPAS2, NPEPL1, NPHS1, NPR2, NPTX1, NR1D2, NR4A1, NRM, NRXN3, NSMCE1, NT5DC2, NTAN1, NUAK2, NUDT7,
NUP210, NUP214, NUP50, NUP85, NXNL2, OCIAD1, OCLN, OCRL, OGFOD2, OGFR, OGG1, OR10G3, OR10H3, OR10K1, OR10S1, OR12D3, OR13C3, OR1I1, OR2AG1, OR2AG2, OR2J3, OR2V2, OR2Y1, OR4A47, OR4C13,
OR4E2, OR4K1, OR4S1, OR4S2, OR51B4, OR51Q1, OR52B6, OR52M1, OR5A1, OR5AR1, OR5P3, OR6C70, OR6K2, OR7A17, OR7D4, OR7G2, OR8G5, OR8I2, OR9Q1, OSCAR, OTUB1, OTX2, OXCT1, OXTR, P2RX1,
P2RY1, P2RY13, P2RY4, P2RY6, PABPC3, PAFAH1B2, PAFAH2, PAGE1, PAIP1, PAK6, PAN2, PANK3, PAPOLA, PAPOLG, PAPSS2, PAQR8, PARP6, PARP8, PARVA, PBK, PC, PCDHAC1, PCDHGA3, PCDHGA8, PCDHGB3,
PCDHGB4, PCDHGB5, PCGF5, PCGF6, PCK1, PCK2, PCP4L1, PCSK4, PCYT1A, PDC, PDE12, PDE3A, PDE6C, PDE8B, PDP2, PDPR, PDRG1, PDXK, PECAM1, PEPD, PER1, PFDN4, PFKL, PGAM1, PGLYRP3,
PGM2L1, PHACTR2, PHF1, PHF12, PHF2, PHF23, PHF3, PHLPP2, PHPT1, PHTF1, PHYHIP, PIAS4, PIGC, PIGH, PIK3C2B, PIK3R2, PINK1, PITPNM1, PIWIL3, PKP1, PLA2G1B, PLA2G5, PLAC8, PLAC8L1, PLAC9,
PLCB2, PLCL2, PLD6, PLEKHG4, PLEKHM1, PLIN1, PLIN2, PLK1, PLXNB3, PM20D1, PNMT, PNN, PNO1, PNPLA2, PNPO, POLA2, POLQ, POLR2E, POLR3H, POP7, PPIE, PPIG, PPM1E, PPP1R13B, PPP1R3E,
PPP2R3C, PPTC7, PRDM2, PRDX1, PRDX2, PRDX4, PRICKLE1, PRKD1, PRM1, PRM3, PROX1, PRPF3, PRPSAP1, PRR11, PRR23B, PRR7, PRRT2, PRSS1, PRSS41, PSAP, PSG7, PSMA4, PSMC1, PSMD7, PSMD8,
PSME1, PSME3, PSPC1, PTCD3, PTGIR, PTGR1, PTGR2, PTK2, PTK6, PTP4A1, PTPN21, PTPRC, PTPRJ, PTPRN2, PTX4, PUS10, PYCARD, PYGB, QSER1, RAB11FIP5, RAB23, RAB26, RAB3C, RAB3GAP1, RAB40C,
RAB7A, RABEP2, RABIF, RAD17, RAD18, RAD23B, RAD51AP2, RAD51C, RAD52, RAD54B, RAD9A, RAET1G, RAET1L, RAF1, RAMP2, RANBP9, RAP1GAP, RAPSN, RASD1, RASGEF1C, RASGRP1, RASL10B, RASL11A, RASSF4, RAVER1,
RBBP6, RBM15B, RBM24, RBM28, RBM4, RBM45, RBM8A, RBMS1, RBP4, RBPMS, RBX1, REG4, RELN, REN, RERE, RFPL3, RFT1, RFTN2, RFXANK, RGPD2, RGS1, RGS4, RGS5, RGS9, RHBDL1,
RHOD, RHOJ, RHOT1, RHOT2, RIMKLA, RIPPLY1, RMND5A, RNASE10, RNASE9, RNASEH1, RNASEH2C, RNASET2, RND1, RNF13, RNF139, RNF141, RNF144B, RNF182, RNF185, RNF19A, RNF216, RNF4, RNF40, RNFT1, RNPS1,
ROBO1, ROGDI, ROMO1, RORA, RPL10L, RPL36AL, RPLP0, RPP38, RPRML, RPS17, RPS19BP1, RPS26, RPS6KA1, RPS6KA3, RPS6KB2, RPTOR, RRAGA, RRAGD, RRP12, RSPH10B, RSPH6A, RSPH9, RUMY2, S100A10, S100A12,
S100A7, S100A8, S100A9, S1PR3, SACK1H, SAMD11, SAMD9, SBNO2, SCFD2, SCGB1D1, SCGB2A2, SCLT1, SCNM1, SCUBE1, SDR16C5, SEC13, SECISBP2L, SEMA3B, SERP1, SERPINA3, SERPINB6, SERPINB7, SERPINC1, SERPINE2, SERTAD3,
SETDB1, SETMAR, SEZ6, SFT2D3, SFTPB, SGK2, SGSM1, SH2D1B, SH3BP1, SH3KBP1, SHB, SHC1, SHISA2, SHOX2, SIAH3, SIGLEC10, SIKE1, SIRT2, SIX6, SKA3, SKI, SLA2, SLC11A2, SLC12A9, SLC13A3,
SLC17A2, SLC18A2, SLC1A2, SLC1A3, SLC22A13, SLC22A15, SLC24A4, SLC24A5, SLC25A30, SLC25A34, SLC25A41, SLC2A10, SLC2A12, SLC2A14, SLC2A3, SLC35A3, SLC36A4, SLC37A1, SLC39A11, SLC39A3, SLC39A4, SLC39A5, SLC44A1, SLC45A3, SLC45A4,
SLC4A4, SLC4A9, SLC5A11, SLC5A3, SLC5A7, SLC6A11, SLC7A10, SLC7A6, SLC9A3, SLC9A6, SLC9A8, SLCO2A1, SLCO5A1, SLPI, SMAGP, SMARCB1, SMARCD2, SMC6, SMG1, SMG7, SMPD1, SMURF1, SNAPC4, SNPH, SNRNP25,
SNRPA, SNTG1, SNX16, SNX32, SOCS3, SOD3, SOST, SPACA1, SPAG5, SPARCL1, SPATA22, SPDYC, SPDYE5, SPHK1, SPIN2A, SPMAP2, SPN, SPP1, SPRR1A, SRCIN1, SRP54, SRP9, SRPK1, SRRM2, SSX7,
ST3GAL2, ST3GAL6, ST8SIA3, STAC3, STAM, STARD9, STAT4, STEAP2, STK11, STK11IP, STK36, STRA6, STX18, STX5, STXBP2, SUB1, SULF2, SULT1C3, SUMF1, SUMO3, SUPV3L1, SURF4, SUSD1, SVEP1, SVIL,
SYCE1L, SYCE2, SYCP1, SYT12, SYT17, SYT6, SYVN1, TAB1, TACC2, TAF1C, TAF3, TAF6L, TAOK1, TAOK2, TAS2R4, TBC1D13, TBC1D26, TBC1D3G, TBC1D5, TBCEL, TBL2, TBX1, TBX2, TBX3, TBX4,
TBX6, TBXA2R, TCF21, TCF3, TCF4, TCTN1, TDRD5, TDRD6, TEC, TEKT1, TELO2, TERT, TET3, TEX14, TEX9, TFAP2C, TGFB1I1, THADA, THOC5, THRA, THRAP3, THUMPD1, TICAM1, TIMM17A, TKTL1,
TLCD2, TLN2, TM4SF19, TM9SF4, TMC4, TMEM127, TMEM128, TMEM138, TMEM151A, TMEM179, TMEM204, TMEM205, TMEM217, TMEM222, TMEM37, TMEM53, TMEM67, TMEM95, TMSB10, TNFAIP1, TNFAIP2, TNFRSF10A, TNFSF14, TNNI1, TNNI3,
TNRC18, TOM1L2, TOP1, TP53RK, TP53TG3B, TPD52L3, TPM1, TPM3, TPP2, TPSAB1, TPSB2, TPX2, TRAF3, TRAK1, TRIM28, TRIM37, TRIM4, TRIM47, TRIM55, TRIM56, TRIM72, TRIML2, TRIP11, TRPT1, TSEN2,
TSKU, TSPAN12, TSPAN33, TSSC4, TSSK4, TTC12, TTC23, TTC31, TTF1, TTLL1, TTLL4, TUBA1B, TUBGCP4, TUFT1, TUSC2, TYK2, TYROBP, UBAP2, UBAP2L, UBE2A, UBE2D2, UBE2E2, UBE2H, UBE2I, UBE2R2,
UBE2S, UBE2V1, UBN1, UBN2, UBR4, UBXN2A, UCHL3, UCK2, UEVLD, UGT1A4, UGT2B4, ULBP1, UNC5D, UNC80, UNG, USP39, USP4, USP42, USP8, UTF1, UTP14A, VAC14, VAMP2, VAMP3, VARS2,
VASH2, VASP, VAX1, VEZF1, VN1R2, VNN1, VNN2, VPS13A, VPS13B, VPS26A, VPS8, WAC, WBP1, WDR18, WDR24, WDR38, WDR45, WDR90, WDR91, WEE2, WFDC1, WFIKKN1, WHR1, WIF1, WNT1,
WNT3, WNT7A, WRN, WSB1, XRCC4, XYLB, XYLT1, YIPF1, YJEFN3, YPEL4, YTHDC1, YTHDF1, YTHDF2, YWHAQ, ZAP70, ZBED5, ZBP1, ZBTB1, ZBTB11, ZBTB40, ZC3H12A, ZC3H13, ZCCHC24, ZCCHC3, ZCCHC4,
ZDHHC6, ZFAND1, ZFAND6, ZFP90, ZFYVE28, ZFYVE9, ZG16B, ZKSCAN2, ZMYND11, ZNF114, ZNF132, ZNF154, ZNF174, ZNF185, ZNF19, ZNF2, ZNF208, ZNF211, ZNF215, ZNF217, ZNF22, ZNF23, ZNF232, ZNF251, ZNF280D,
ZNF286A, ZNF320, ZNF324B, ZNF367, ZNF395, ZNF467, ZNF470, ZNF474, ZNF48, ZNF514, ZNF518B, ZNF524, ZNF525, ZNF546, ZNF548, ZNF552, ZNF554, ZNF566, ZNF573, ZNF611, ZNF618, ZNF625, ZNF629, ZNF648, ZNF653,
ZNF668, ZNF676, ZNF683, ZNF689, ZNF696, ZNF70, ZNF705G, ZNF709, ZNF718, ZNF747, ZNF75A, ZNF766, ZNF785, ZNF799, ZNF8, ZNF800, ZNF813, ZNF836, ZNF843, ZNF90, ZSCAN10, ZSWIM1, ZSWIM4, ZSWIM5

Gene set: ERA 21632823 ChIP-Seq H3396 Human
Study: PMID:21632823
